NFATC3 (nuclear factor of activated T cells 3)
Homo sapiens, ChEA3 tissue library, osteoblast

Content: genes co-expressed with the factor in samples of this tissue

Co-expressed genes (300):
TRIM33, SHPRH, ATMIN, ATAD2B, PCM1, MED13, MIB1, USP9X, ZNF652, ATG2B, PALS2, ZYG11B, TRAPPC8, PDS5A, ZNF782, USP34, N4BP2, SMG1, TTN, ZNF776, SETX, FRS2, ARHGEF12, PYGO1, UBR5,
ZZZ3, ZNF638, NF1, ICA1L, RESF1, CSDE1, RANBP2, NUFIP2, ZNF286A, PIKFYVE, ZNF254, POU2F1, RBM12B, EML4, OTULIN, PIK3C2A, CPSF2, STXBP4, TAOK1, USP24, TULP4, DSE, ARL5A, BLTP1, UBR2,
SLC30A7, RB1CC1, CPLANE1, ERCC6L2, HECTD1, RP11-484L7.2, EPC2, GXYLT2, NUDT3, SLC12A2, ZNF280D, LNX2, USP45, ARHGAP12, ANGEL2, MGA, MACF1, PPP6R3, MDN1, CAND1, AC092881.1, ZBED6, HERC1, PRDM5, TMEM33,
EPC1, THUMPD1, ELK4, ZMYM4, NOTCH2, BAZ2B, ADGB, DENND2C, RIF1, BRWD1, SNX13, TECRL, RO60, BIRC6, LNPEP, DENND1B, ZC3H11A, ZFX, UBE4A, PHF20L1, GPATCH2, XRN1, ZSCAN31, KDM5A, TTC34,
PHF3, FAM151B, ZNF772, ZBTB37, ZNF484, ZNF708, KIAA0825, ECPAS, JMY, BNIP2, ATP6V0A2, ZNF81, TDRD3, ARMCX5, HIPK3, MATR3, OSBPL8, ERBIN, LRRC58, ZBTB20, TET2, ATF2, RLIM, CLASP2, SKIC3,
WASHC4, CYP46A1, AC000367.1, KMT2C, SP3, ANKIB1, ACAP2, TIGD1, RNF169, DMXL1, RNF180, WDR7, ZBTB24, VPS13C, PTPN4, ZNF805, VPS13D, RICTOR, ZFYVE16, CSPP1, IFT88, PTPN14, FAM135A, TRPM7, ZNF780A,
STXBP5, KLHL11, CSNK1G3, ZNF480, RP11-33B1.1, GDAP2, MAPK9, CENPC, VPS13B, MED13L, DDI2, CEP85L, DOP1A, ANKRD18EP, TNKS2, IDE, PUS7L, DST, CLPX, AKAP9, ZNF624, HECA, TPP2, ZNF417, GAPVD1,
DCP2, SNX30, TEX35, ZNF587B, CEP350, APPBP2, ZNF252P, SPIN1, USP38, BPTF, MKLN1, RIMKLBP2, BMPR1A, TRIP12, ZNF426, JMJD1C, CDH11, GAN, TBL1XR1, KIF27, ALMS1, PPIP5K2, ZNF800, CUL5, POFUT3,
PGBD2, MBNL1, DPY19L1P1, PTBP3, DDHD1, ZSCAN23, ZNF398, MCM9, GCSAML, LINS1, FBXO25, ARIH1, DENND4C, RPS4XP5, EYA1, ANKRD44, BICC1, PPP4R2, ZBTB41, TASOR, ZBTB10, RP11-64D22.1, TOGARAM1, SMG1P3, NOTCH2NLA,
ACSL3, ARID2, APPL1, ANKRD36C, ALS2, TBC1D32, CTNNB1, ZNF570, CFAP97, TASOR2, MAP2K4, ATL3, RBMS3, USP15, NRIP1, SPAST, PDZD8, DUTP7, CSNK1G1, RP11-453N18.1, ASH1L, CELF1, SPG11, ANKAR, DYRK1A,
ZNF148, PARGP1, HYCC2, CYP20A1, ANKRD17, GPC6, ZNF780B, TCP11L2, WAPL, ZRANB1, ANKRD26, SLC16A7, SBNO1, ZNF549, AC006042.8, MTERF1, EDRF1, ATM, PEX1, ZNF354C, ZNF644, SERAC1, ARFGEF2, ZNF91, USF3,
KANSL1L, CTBP2P8, ZNF566, RALGAPA1, ACOX1, SLCO4C1, CEP295, TENT2, SMAD5, CEP162, TBC1D12, ZNF529, SBF2, LRIG2, ITSN2, CACUL1, ZBTB33, MIER1, MCC, USP22, RP11-113D6.10, CSNK1A1, EFCAB6, HMBOX1, LMBR1
